Organism: Xenopus tropicalis
Source: Gene Ontology annotations
Aspect: biological process
Evidence codes: IBA biological aspect of ancestor; ISS sequence or structural similarity

Genes annotated directly (1):
- ube2w (ubiquitin conjugating enzyme E2W (putative)): acts upstream of or within, ISS

Genes annotated directly: involved in, IBA (4):
dnajc18, dnajb14, dnajb12, stub1

Further genes annotated to more specific terms (1):
- klhl15 (kelch like family member 15)

GO term: cellular response to misfolded protein
Any process that results in a change in state or activity of a cell (in terms of movement, secretion, enzyme production, gene expression, etc.) as a result of a misfolded protein stimulus.
Identifier: GO:0071218
Parent terms: is a cellular response to topologically incorrect protein; is a response to misfolded protein
Child terms with annotated genes: nuclear protein quality control by the ubiquitin-proteasome system (1)
